# abnormal embryonic growth/weight/body size

Organism: Mus musculus
Source: Mouse Genome Informatics, Mammalian Phenotype annotations of single-gene genotypes
Further genes annotated only to more specific terms: 1286

limited or accelerated growth or development apparent during the embryonic period (sensu Mus: up to E14, or the completion of organogenesis)

Genes whose perturbation gives this phenotype (14):
- Gata3 (GATA binding protein 3): Gata3<tm1Jeng>/Gata3<tm1Jeng> PMID:7550312
- Igf2r (insulin-like growth factor 2 receptor): Igf2r<tm1Wag>/Igf2r<+> PMID:7984240; Igf2r<tm1Wag>/Igf2r<tm1Wag> PMID:7984240
- Zfx (zinc finger protein X-linked): Zfx<tm1Dcp>/Zfx<tm1Dcp> PMID:9187153
- Itgav (integrin alpha V): Itgav<tm1Hyn>/Itgav<tm1Hyn> PMID:9827803
- Kat2a (K(lysine) acetyltransferase 2A): Kat2a<tm3.1Roth>/Kat2a<tm3.1Roth> PMID:18330926
- Igf1 (insulin-like growth factor 1): Igf1<tm1Ts>/Igf1<tm1Ts> PMID:8276243
- Fgfr1 (fibroblast growth factor receptor 1): Fgfr1<tm1.1Upir>/Fgfr1<tm1.1Upir> PMID:12194867
- Med31 (mediator complex subunit 31): Med31<l11Jus15>/Med31<l11Jus15> PMID:12955145
- l11Jus18: l11Jus18/l11Jus18 PMID:12955145
- Minute (minute imprinted gene in the Igf2 region): Minute/Minute<+> PMID:11923202
- Il6st (interleukin 6 signal transducer): Il6st<tm1.1Wme>/Il6st<tm1.1Wme> PMID:9815272
- Crebbp (CREB binding protein): Crebbp<Gt(U-San)112Imeg>/Crebbp<+> PMID:9949198
- Ssbp3 (single-stranded DNA binding protein 3): Ssbp3<Gt(XB276)Byg>/Ssbp3<Gt(XB276)Byg> PMID:16864769
- Pbx1 (pre B cell leukemia homeobox 1): Pbx1<tm1Mlc>/Pbx1<tm1Mlc> PMID:11566859; Pbx1<tm1.1Febe>/Pbx1<tm1.1Febe> PMID:17082260

Identifier: MP:0002088
Synonyms: growth/weight/body size abnormality: embryonic
Parent terms: is a abnormal prenatal growth/weight/body size
Child terms with annotated genes: abnormal embryo size (962); embryonic growth retardation (756)
